# Prostatic Neoplasms (part 2 of 2)

Organism: Mus musculus
Source: Rat Genome Database disease ontology annotations
Further genes annotated only to more specific terms: 1135
Evidence codes: EXP inferred from experiment; IAGP association of genotype and phenotype; IDA direct assay; IEP expression pattern; IMP mutant phenotype; ISO sequence orthology

Tumors or cancer of the PROSTATE.

Genes annotated directly, continued:
- Lamb2: ISO from CTD PMID:17013881
- Lamc1: ISO from CTD PMID:17199135
- Ldah: ISO from CTD PMID:20676098
- Ldhb: ISO from CTD PMID:17566973
- Lep: ISO from CTD PMID:15042602
- Lifr (LIF receptor alpha): ISO from CTD PMID:19208208
- Litaf (LPS-induced TN factor): ISO from CTD PMID:29845714
- Lmtk2: ISO from CTD PMID:18264097
- Lpar1: ISO from CTD PMID:16809448
- Lpl: ISO from CTD PMID:15386377
- Lrp1b: ISO from CTD PMID:29662167
- Lrp2: ISO from CTD PMID:22919386
- Lzts1 (leucine zipper, putative tumor suppressor 1): ISO from CTD PMID:12377406
- M6pr: ISO from CTD PMID:17199135
- Macir: ISO from CTD PMID:30705370
- Mad1l1: ISO from CTD; ISO PMID:11423979
- Manf: susceptibility, ISO PMID:8971156
- Map2k1: ISO from CTD PMID:32512071
- Map2k2: ISO from CTD PMID:32512071
- Map2k3: ISO from CTD PMID:32512071
- Map2k4: IEP PMID:17577251 | disease progression, IDA PMID:16322247; ISO PMID:11306453
- Map2k5 (mitogen-activated protein kinase kinase 5): ISO from CTD PMID:32512071
- Map2k6: IEP PMID:17577251; ISO from CTD PMID:32512071
- Map2k7: IEP PMID:17577251 | disease progression, IDA PMID:16322247
- Map3k1: ISO from CTD PMID:29662167
- Map3k7 (mitogen-activated protein kinase kinase kinase 7): ISO from CTD PMID:17199135
- Mapk3: ISO from CTD PMID:24763052
- Mapk9: ISO from CTD PMID:32512071
- Matn4: ISO from CTD PMID:29610475
- Mbd1: ISO from CTD PMID:29610475
- Mbd2: ISO from CTD PMID:17013881
- Mbtps1 (membrane-bound transcription factor peptidase, site 1): ISO from CTD PMID:17013881
- Mc2r: ISO from CTD PMID:17013881
- Mdm2: ISO from CTD PMID:20875869
- Med12: ISO from CTD PMID:22610119
- Met: ISO from CTD PMID:29610475
- Mga: ISO from CTD PMID:29610475
- Mif: ISO from CTD PMID:17728788
- Mir106a: ISO from CTD PMID:29845714
- Mir21a: ISO from CTD PMID:23272133
- Mlh1: ISO from CTD PMID:15583422
- Mme (membrane metallo endopeptidase): ISO from CTD PMID:17173048
- Mmp13: ISO from CTD PMID:15138554
- Mmp9: ISO from CTD PMID:16606632
- Mpo: ISO from CTD PMID:21716162
- Mre11a: EXP from CTD PMID:29610475
- Msh3 (mutS homolog 3): ISO from CTD PMID:18355840
- Msmb: ISO from CTD PMID:17013881
- Msr1: ISO from CTD PMID:16998812
- Mt2: ISO from CTD PMID:16574721
- Mtap: ISO from CTD PMID:21716162
- Mthfr: ISO from CTD PMID:17967524
- Mtor (mechanistic target of rapamycin kinase): ISO from CTD PMID:33129824
- Muc4: ISO from CTD PMID:17013881
- Mxi1: ISO from CTD
- Mybbp1a: ISO from CTD PMID:29610475
- Myc: ISO from CTD PMID:17173048
- Mycl: ISO from CTD PMID:26005866
- Myh14: ISO from CTD PMID:17013881
- Nagk: ISO from CTD PMID:17013881
- Naglu: ISO from CTD PMID:17013881
- Nat1: ISO from CTD PMID:12618593
- Nat2: ISO from CTD PMID:12618593
- Nbn: ISO from CTD PMID:14973119
- Ncoa1: ISO from CTD PMID:12237244
- Ncoa2: ISO from CTD PMID:12237244; ISO PMID:23759327
- Ncoa3: ISO from CTD PMID:11927493
- Ncoa7 (nuclear receptor coactivator 7): ISO from CTD PMID:29662167
- Ncor1: ISO from CTD PMID:29610475
- Ncor2: ISO PMID:23759327
- Ndrg1: ISO from CTD PMID:15341671
- Ndst2: ISO from CTD PMID:29610475
- Ndst4: ISO from CTD PMID:29662167
- Neat1: ISO from CTD PMID:29662167
- Nectin2: ISO from CTD PMID:30614027
- Nedd4: ISO PMID:17726579
- Nfe2l2: ISO from CTD PMID:20124447
- Nfic: ISO from CTD PMID:17199135
- Ngfr: ISO from CTD PMID:17409433
- Nipal3: ISO from CTD PMID:17173048
- Nkx3-1: ISO from CTD PMID:16817226
- Nol8: ISO from CTD PMID:30125550
- Nos3: ISO from CTD PMID:12429631
- Nox3: ISO from CTD PMID:29610475
- Nppa: ISO from CTD PMID:18225537
- Npr3: ISO from CTD PMID:19208208
- Nqo1: ISO from CTD PMID:17507624
- Nr3c1: ISO from CTD PMID:17199135
- Nrp1: ISO from CTD PMID:17013881
- Nthl1: ISO from ClinVar PMID:28492532
- Nucb2: ISO from CTD PMID:17013881
- Ogg1: ISO from CTD PMID:11956079
- Olfm1: ISO from CTD PMID:19208208
- Onecut2 (one cut domain, family member 2): ISO from CTD PMID:29581250
- P4hb: ISO from CTD PMID:17013881
- Pak6: ISO from CTD PMID:18642328
- Palb2: ISO from CTD PMID:29610475
- Paqr4: ISO from CTD PMID:27415467
- Pard3: ISO from CTD PMID:28319090
- Parp1: ISO from CTD PMID:15342424
- Patj: ISO from CTD PMID:17013881
- Pawr: ISO from CTD PMID:15877079
- Pax6: ISO from CTD PMID:29610475
- Pbsn: EXP from CTD PMID:17013881
- Pcdh8: ISO from CTD PMID:19208208
- Pde4d: ISO from CTD PMID:16740699
- Pdha1 (pyruvate dehydrogenase E1 alpha 1): ISO from CTD PMID:17013881
- Pdia3: ISO from CTD PMID:17566973
- Pdp1: ISO from CTD PMID:29335542
- Pds5a: ISO from CTD PMID:29610475
- Pdzk1: ISO from CTD PMID:17013881
- Pdzk1ip1: ISO from CTD PMID:17013881
- Penk (preproenkephalin): ISO from CTD PMID:17199135
- Pgam2 (phosphoglycerate mutase 2): ISO from CTD PMID:17013881
- Pgrmc1: ISO from CTD PMID:17199135
- Phb1: ISO PMID:18384941
- Phgdh: ISO from CTD PMID:17013881
- Pigp: ISO from CTD PMID:24763052
- Pik3ca: ISO from CTD PMID:17013881; ISO PMID:23759327
- Pik3cb: ISO from CTD PMID:29610475
- Pik3cd: ISO from CTD PMID:17199135
- Pik3r1: ISO from CTD PMID:29610475
- Pik3r2: ISO from CTD PMID:29610475
- Pitx3: ISO from CTD PMID:27415467
- Pkp3: ISO from CTD PMID:17013881
- Plau: ISO from CTD PMID:11454671
- Plaur: ISO from CTD PMID:15302576
- Plek2: ISO from CTD PMID:17013881
- Pml: ISO from CTD PMID:29335545
- Pms1: ISO from CTD PMID:29610475
- Podxl: ISO from CTD PMID:16434482
- Polk: ISO from CTD PMID:26046662
- Pon1: ISO from CTD PMID:12783936
- Ppara: ISO from CTD PMID:22919386
- Ppfibp2: ISO from CTD PMID:26443449
- Ppl: ISO from CTD PMID:29610475
- Ppp2r2a (protein phosphatase 2, regulatory subunit B, alpha): ISO from CTD PMID:29662167
- Ppp3ca: ISO from CTD PMID:17199135
- Prdx2: ISO from CTD PMID:17566973
- Prkacb (protein kinase, cAMP dependent, catalytic, beta): ISO from CTD PMID:16949795
- Prkcz: ISO from CTD PMID:16931574
- Prkdc: ISO from CTD PMID:17196815
- Prnp (prion protein): ISO from CTD PMID:17199135
- Prrx1: ISO from CTD PMID:19208208
- Prss2: ISO PMID:8621252
- Prss8: ISO PMID:12518323; ISO from CTD PMID:16541421 | disease progression, ISO PMID:11173941
- Psca: ISO from CTD PMID:16015594
- Psmc3ip: ISO from CTD PMID:17013881
- Pten: IAGP PMID:18268330; IMP PMID:11175795; ISO from CTD PMID:16421604; 3 more | disease progression, IAGP PMID:11854455
- Ptgs2: ISO from CTD PMID:10753955; ISO PMID:18468781 | severity, ISO PMID:18242387
- Pthlh: ISO from CTD PMID:16243370
- Ptprc: ISO from CTD PMID:29610475
- Ptprk (protein tyrosine phosphatase receptor type K): ISO from CTD PMID:17013881
- Ptrh2: ISO from CTD PMID:17199135
- Pvr: ISO from CTD PMID:30614027
- Qars1 (glutaminyl-tRNA synthetase 1): ISO from CTD PMID:17013881
- Rab4b: ISO from CTD PMID:17013881
- Rad23b: ISO from CTD PMID:19208208
- Raf1: ISO from CTD PMID:32512071
- Rag1: ISO from CTD PMID:29610475
- Ralbp1: ISO from CTD PMID:17013881
- Rasd1: ISO from CTD PMID:17013881
- Rassf1: ISO PMID:17325427
- Rb1 (RB transcriptional corepressor 1): ISO from CTD PMID:29610475
- Rec8: ISO from CTD PMID:17013881
- Rela (Rela proto-oncogene, NFKB subunit): disease progression, ISO PMID:16278667
- Ret: ISO from ClinVar PMID:24033266
- Rfk: ISO from CTD PMID:21308351
- Rfx6: ISO from CTD PMID:24390282
- Rgmb: ISO from CTD PMID:29662167
- Rlim: ISO from CTD PMID:19208208
- Rnase4: ISO from CTD PMID:17013881
- Rnasel: ISO from CTD PMID:16114055
- Rnf130: ISO from CTD PMID:17013881
- Rnf31: ISO from CTD PMID:29610475
- Rnf43: ISO from CTD PMID:29610475
- Robo1: ISO from CTD PMID:29662167
- Robo2: ISO from CTD PMID:29662167
- Rpl10: ISO from CTD PMID:17013881
- Rpl11: ISO from CTD PMID:29662167
- Rpl12: ISO from CTD PMID:17013881
- Rpn2: ISO from CTD PMID:17013881
- Rprd2: ISO from CTD PMID:29610475
- Rps19: ISO from CTD PMID:17199135
- Rras (RAS oncogene related): ISO from CTD PMID:17013881
- Runx1: ISO from CTD PMID:17909013
- Rxra (retinoid X receptor alpha): ISO from CTD PMID:15318950; ISO PMID:15318950
- Sbp: EXP from CTD PMID:17013881
- Sdf2l1: ISO from CTD PMID:17013881
- Selenop: ISO from CTD PMID:12235003
- Selenos: ISO from CTD PMID:17013881
- Senp6: ISO from CTD PMID:29662167
- Serinc3: ISO from CTD PMID:17013881
- Serpina3n: ISO from CTD PMID:18383875
- Serpinb10: ISO from CTD PMID:16172807
- Serpine1: ISO from CTD PMID:16172807
- Serpinf1 (serine (or cysteine) peptidase inhibitor, clade F, member 1): ISO from CTD PMID:21671747 | treatment, ISO PMID:20360944
- Sesn3: ISO from CTD PMID:24763052
- Setd2 (SET domain containing 2): ISO from CTD PMID:29610475
- Setdb1: ISO from CTD PMID:29610475
- Sf3b1: ISO from CTD PMID:29610475
- Shbg: ISO from CTD PMID:17220347
- Sil1: ISO from CTD PMID:17013881
- Sirt1: ISO from CTD PMID:21062352
- Slc12a2: ISO from CTD PMID:17013881
- Slc22a3: ISO from CTD PMID:17173048
- Slc26a4: ISO from CTD PMID:17013881
- Slc30a4: disease progression, ISO PMID:12955079
- Slc31a1: ISO from CTD PMID:25320179
- Slc39a1: ISO from CTD PMID:16700911
- Slc4a2: ISO from CTD PMID:29610475
- Slc5a5: ISO from CTD PMID:12489024
- Slc6a20b: EXP from CTD PMID:17013881
- Slc7a1: ISO from CTD PMID:11401523
- Smad4: disease progression, ISO PMID:15042598
- Smarca1: ISO from CTD PMID:29610475
- Smarca4: ISO PMID:17075831; ISO from ClinVar PMID:25741868
- Smarcad1: ISO from CTD PMID:29610475
- Sod2: ISO from CTD PMID:12592389; ISO PMID:15512801
- Sox2: ISO from CTD PMID:27415467
- Sp5: ISO from CTD PMID:17013881
- Spata18: ISO from CTD PMID:29610475
- Spen: ISO from CTD PMID:29610475
- Spink1: ISO from CTD PMID:25735316
- Spink5: ISO from CTD PMID:17013881
- Spock1: ISO from CTD PMID:17929269
- Spon2: ISO from CTD PMID:19208208
- Spop: ISO from CTD PMID:22610119
- Spp1: IDA PMID:15867270
- Srd5a1: IMP PMID:17707058; ISO from CTD PMID:18500220
- Srd5a2: ISO from GAD PMID:15118671; ISO from CTD PMID:16998812
- Ssbp2: ISO from CTD PMID:18559593
- Ssr2: ISO from CTD PMID:17013881
- Ssxb15: ISO from CTD PMID:17929270
- St14: ISO from CTD PMID:17013881; ISO PMID:18813126
- Stab2: ISO from CTD PMID:29610475
- Stard10 (StAR related lipid transfer domain containing 10): ISO from CTD PMID:17013881
- Stard3: ISO from CTD PMID:17013881
- Stat3: IEP PMID:18317887; ISO from CTD PMID:14975756
- Stat5b: IMP PMID:14695191
- Steap4: ISO from CTD PMID:25320179
- Stmn1 (stathmin 1): ISO from CTD PMID:17455228
- Stx4a: EXP from CTD PMID:17013881
- Sult1a1: ISO PMID:18368507
- Sult1e1: ISO from CTD PMID:17013881
- Sult2a1: ISO from CTD PMID:21716162
- Sult2b1: ISO from CTD PMID:21716162
- Surf4 (surfeit gene 4): ISO from CTD PMID:17013881
- Tap1: ISO from CTD PMID:29610475
- Tbc1d2: ISO from CTD PMID:29610475
- Tbl1xr1: ISO from CTD PMID:29662167
- Tbx3: ISO from CTD PMID:29662167
- Tbxas1: ISO from CTD PMID:22919386
- Tceal7: ISO from CTD PMID:19208208
- Tcn2: ISO from CTD PMID:17013881
- Tcp1: ISO from CTD PMID:17566973
- Terc: ISO from CTD PMID:16520278
- Tert: ISO from CTD PMID:19151717
- Tet2: ISO from CTD PMID:23593118
- Tgfa: ISO from CTD PMID:17136230
- Tgfb1: ISO from CTD PMID:15159307
- Tgfbr2: ISO from CTD PMID:18381416
- Thyn1: ISO from CTD PMID:17199135
- Timp4: ISO PMID:16940965; ISO from CTD PMID:17013881
- Tirap: ISO from CTD PMID:16284379
- Tjp3: ISO from CTD PMID:17013881
- Tlr4: ISO from CTD PMID:17301271
- Tlr5: ISO from CTD PMID:16284379
- Tlr6 (toll-like receptor 6): ISO from CTD PMID:16537705
- Tmeff2 (transmembrane protein with EGF-like and two follistatin-like domains 2): ISO from CTD PMID:23405127
- Tmf1: ISO from CTD PMID:19208208
- Tmod1: ISO from CTD PMID:17199135
- Tmsb4x: ISO from CTD PMID:17916567
- Tnfrsf10b: ISO from CTD PMID:17199135
- Tnfrsf11a (tumor necrosis factor receptor superfamily, member 11a, NFKB activator): IEP PMID:18317887
- Tnfrsf21: ISO from CTD PMID:11753679
- Tnfsf10: ISO from CTD PMID:16368536
- Tom1l1: ISO from CTD PMID:17013881
- Top2a: ISO from CTD PMID:17363613
- Tpbg: ISO from CTD PMID:17013881
- Tpd52: ISO from CTD PMID:17875733
- Tpd52l1: ISO from CTD PMID:17013881
- Tpp1: ISO from CTD PMID:17013881
- Tpt1: ISO from CTD PMID:17199135
- Traf1: ISO from CTD PMID:17013881
- Trp53: ISO from GAD PMID:15118671; ISO from CTD PMID:16434975; ISO PMID:23759327
- Trp63: EXP from CTD PMID:22581815; IEP PMID:17982114; ISO PMID:17189982
- Trpm4: ISO from CTD PMID:29610475
- Tspy-ps: ISO PMID:16618725
- Tst: ISO from CTD PMID:17013881
- Ttc9c: ISO from CTD PMID:17013881
- Txndc5: ISO from CTD PMID:17199135
- Txnrd2: ISO from CTD PMID:21716162
- Tyms: ISO from CTD PMID:15999119
- U2af1: ISO from CTD PMID:29610475
- Uck2: ISO from CTD PMID:24763052
- Ucp3: ISO from CTD PMID:22919386
- Ugt2b1: ISO from CTD PMID:17826523
- Umps: ISO from CTD PMID:15999119
- Unc13d: ISO from CTD PMID:29610475
- Uso1: ISO from CTD PMID:17013881
- Usp28 (ubiquitin specific peptidase 28): ISO from CTD PMID:29610475
- Usp7: ISO from CTD PMID:29610475
- Uxt: ISO from CTD PMID:19318562
- Vav3: ISO from CTD PMID:17909013
- Vcp: ISO from CTD PMID:29693262
- Vdr: ISO from CTD PMID:20347977
- Vegfa: ISO from CTD PMID:12893367
- Vim: ISO from CTD PMID:17566973
- Vip: ISO from CTD PMID:19189304
- Vps52: ISO from CTD PMID:24763052
- Wac (WW domain containing adaptor with coiled-coil): ISO from CTD PMID:28319090
- Wasf3: ISO from CTD PMID:29610475
- Wnt10b: ISO from CTD PMID:27415467
- Wnt11: disease progression, ISO PMID:15520198
- Wnt4: ISO from CTD PMID:17013881
- Wwp1: ISO PMID:17726579
- Xiap: severity, IAGP PMID:18259199
- Xpo1: ISO from CTD PMID:29610475
- Xrcc1: ISO from CTD PMID:16406883
- Zbtb16: ISO from CTD PMID:24763052
- Zbtb20: ISO from CTD PMID:28319090
- Zbtb7a: ISO from CTD PMID:23727861
- Zfand5: ISO from CTD PMID:17199135
- Zfhx3: ISO from CTD PMID:16637072
- Zfp292: ISO from CTD PMID:29610475
- Zfp36l2: ISO from CTD PMID:17199135
- Zic2: ISO from CTD PMID:17173048
- Zmym3 (zinc finger, MYM-type 3): ISO from CTD PMID:24763052

Shown not to apply (2):
- Map3k7 : no association, ISO PMID:12967473
- Map2k6 : no association, ISO PMID:16322247

Identifier: DOID:9002304
Synonyms: prostate neoplasm; prostate neoplasms; prostatic neoplasm
Parent terms: is a prostate disease; is a Male Genital Neoplasms
Child terms with annotated genes: prostate cancer (1344)
